microRNA set: cell communication by electrical coupling (GO:0010644)
Species: Mus musculus
Database: miEAA, GO Annotations indirect mature

microRNAs (26):
- mmu-miR-34b-5p
- mmu-miR-672-3p
- mmu-miR-206-3p
- mmu-miR-8118
- mmu-miR-324-3p
- mmu-miR-466q
- mmu-miR-362-5p
- mmu-miR-7b-5p
- mmu-miR-669c-3p
- mmu-miR-223-3p
- mmu-miR-181a-5p
- mmu-miR-503-3p
- mmu-miR-466f-3p
- mmu-let-7b-5p
- mmu-miR-301b-3p
- mmu-miR-7212-3p
- mmu-miR-30e-5p
- mmu-miR-1a-3p
- mmu-miR-467f
- mmu-miR-222-3p
- mmu-miR-15a-5p
- mmu-miR-297a-5p
- mmu-miR-16-1-3p
- mmu-miR-144-3p
- mmu-miR-19b-3p
- mmu-miR-425-5p
